# malonyl-CoA decarboxylase activity

Organism: Caenorhabditis elegans
Source: Gene Ontology annotations
Aspect: molecular function
Evidence codes: IBA biological aspect of ancestor; IEA electronic annotation

Catalysis of the reaction: malonyl-CoA = acetyl-CoA + CO2.

Genes annotated directly (1):
- mlcd-1 (Malonyl-CoA decarboxylase, mitochondrial): enables, IEA; IBA

Identifier: GO:0050080
Parent terms: is a carboxy-lyase activity
